Organism: Homo sapiens
Source: Human Phenotype Ontology gene annotations

Genes with this phenotype in their diseases (4):
- RBM8A (RNA binding motif protein 8A): thrombocytopenia-absent radius syndrome (OMIM:274000, 17/49)
- FOCAD (focadhesin): liver disease, severe congenital (OMIM:619991, 4/14)
- SPINK5 (serine peptidase inhibitor Kazal type 5): Netherton syndrome (OMIM:256500, 8/8)
- TCP1 (t-complex 1): intellectual developmental disorder with polymicrogyria and seizures (OMIM:621021, 1/1)

Phenotype: Cow milk allergy
Hypersensitivity in form of an adverse immune reaction against cow milk protein.
Identifier: HP:0100327
Synonyms: IgE-mediated cow milk allergy; Immunoglobulin E-mediated cow milk allergy; Milk allergy
Parent terms: is a Dairy allergy
